# Nuclear Type Mitochondrial Complex I Deficiency 38

Organism: Rattus norvegicus
Source: Rat Genome Database disease ontology annotations
Evidence codes: ISO sequence orthology

Characterized by bilateral synchronous or asynchronous vision loss with variable recovery of visual acuity. Caused by homozygous mutation in the DNAJC30 gene on chromosome 7q11. (OMIM)

Genes annotated directly (1):
- Dnajc30 (DnaJ heat shock protein family (Hsp40) member C30): ISO from OMIM; ISO from ClinVar PMID:25741868

Identifier: DOID:9001885
Synonyms: Leber hereditary optic neuropathy, autosomal recessive; Leber hereditary optic neuropathy, autosomal recessive 1; LEBER-LIKE HEREDITARY OPTIC NEUROPATHY, AUTOSOMAL RECESSIVE 1; LHONAR; LHONAR1; MC1DN38
Parent terms: is a nuclear type mitochondrial complex I deficiency; is a Leber hereditary optic neuropathy
